Organism: Homo sapiens
Source: ChEA3, ARCHS4 co-expression library
Content: the 300 genes whose expression follows the factor's most closely across public RNA-seq samples

Co-expressed genes (300):
VRTN, SEPHS1, ZSCAN10, DNMT3B, USP44, POLR3G, PHC1, TERF1, TRIM71, L1TD1, LIN28A, CNMD, COL9A3, ABCD1P5, CYP2S1, ZFP42, CRIPTO, CBX3P9, FZD7, PRKACG, PRDM14, RBPMS2, FGF6, C13orf42, HHLA1,
SLC16A1, SALL2, CECR2, RCC2, RRM2P2, LRRK1, TENT5B, DHH, SLC7A3, SEMA6A, APELA, H2AX, CLDN6, GPC4, RPL38, ABHD12B, PODXL, JARID2, FTH1P23, DPPA4, PAICS, OR10J3, ZIC5, POU5F1, GPR176,
FTH1P10, LARP7, MAGEA11, IGF2BP1, TCF7L1, DPPA2, MSH2, UTF1, LOC102724560, TRIM28, PTENP1, EPHA1, RPL39L, CDC25A, IGF2BP3, RPL6P27, CARM1, PARP1, WNT3A, NLGN4X, MCM5, PSIP1, ATP5MC1P3, VASH2, PTCHD3,
NGFR, NASP, SALL4, HMGA1P3, HMGA1, TEAD2, ZIC2, SINHCAF, CD24, HES3, PMS2, SMPDL3B, RCOR2, PHC1P1, SMO, NPM1, FGF21, JADE1, UGP2, POU5F1B, HNRNPAB, IL22RA2, CBX3P4, SOX10, MOS,
LRRN1, RFC3, CHAF1A, COX5AP2, NANOG, FGFR1, ANKRD18CP, RPS7, SERBP1, MMP15, AASS, MAZ, KLHDC7A, NR6A1, PHGDH, UNG, CBX2, MCM3, PLA2G3, EFNA2, ERVMER34-1, CRIPTO3, SMARCC1, PCDH1, PEX12P1,
HELLS, RPL35, RRAS2, KNOP1, NAP1L1, CNTF, CDC6, LOXL3, SNRPN, ARID3B, AKR1B1P2, LARGE2, BEND3, HSPD1, BCL2L12, NR2F6, HMGB3, MFGE8, MMP17, PRMT1, GULP1, LIN28B, SNRPF, KRT18P3, SLIRP,
RPL6P29, ROR1, ADAMTS19, CKS2, SERPINA9, HSPE1, G3BP1, SPRY4, HMGA1P8, ZIC3, SFRP1, NFE2L3, CASP12, MTA1, FBXL19, CKS1B, MAD2L2, HNRNPA1, NLN, CCT4, RAC3, NACC1, HDAC1P1, PHB2, XRCC5,
PELP1, BUB1, TCOF1, ANOS1, RUVBL1, VDAC1P11, BUB1B, EPO, IPO5, CAD, DAG1, SET, IFNL3, AKIRIN1, ABCC12, ZNF589, MSH6, TCF3, WNT1, EPHX3, NT5DC2, PFAS, GLI2, HLA-DPB2, LDHB,
KDM1A, GML, MAD2L1, SLC25A13, MSH4, MAGEA2B, SFRP2, DSCC1, MYBL2, PAWR, PSAT1, MT-CO2, TBC1D16, FOXL2, ATF4P4, AIF1L, HNRNPM, DAZAP1, TNN, E2F5, SOX2, LAPTM4B, LARP1, FRAS1, GAPDH,
AHCY, HNRNPD, HTR7, RAN, HNRNPA2B1, ILF3, MDN1, PKMYT1, MAGEB3, OLFML2A, NUCLEOLIN, TMEFF1, LMNB2, FBN3, NAP1L4P3, DTX1, CCNA2, ZNF398, HESX1, QSER1, TNXA, PHB1, AMER1, NTN3, WWC2,
DNAJC11, MCM6, MEN1, VDAC1P1, SSB, MIA, E2F3, FGF16, CBS, ERCC2, KPNB1, HSP90AB1, ETV4, PLK1, SMARCA4, GINS1, ZNF281, SRSF1, PIMREG, COL26A1, USP9X, PPAT, GJC1, PCNA, MIS18A,
TTLL12, SRSF2, RCC1, SAE1, RPRM, UGT3A2, MYH10, ESRP1, MTHFD1, TARS1, GALNT2, AK4, MTA3, TEAD4, SSRP1, CLN8, ACVR2B, SNRPD1, MFAP2, KCNK5, TLX1, H3C10, GJA1, SKA3, SOX12

Transcription factor: FOXD3 (forkhead box D3)
